LCORL (ligand dependent nuclear receptor corepressor like)
Homo sapiens, ChEA3, GTEx co-expression library

Content: the 300 genes whose expression follows the factor's most closely across GTEx samples

Co-expressed genes (300):
FBXO48, PALB2, WAPL, KLHL28, CENPL, HMGXB4, BORA, ZNF654, RBL1, PRIM1, PATL1, ZBTB24, UBL7-DT, RNF111, TNPO3, PRPF40A, NUP153, ZBTB11, AP4E1, NRAS, ZBTB6, TOPBP1, ZUP1, ANAPC1, ALG10,
SASS6, NDC1, NT5C3A, NPAT, RMI1, MASTL, ABRAXAS2, NUP37, RBM15, ALG10B, SUZ12, HAUS2, RFX7, POMK, FANCB, ATAD5, TGS1, NUSAP1, SIKE1, NOL11, SPTY2D1, PGBD4, SMG1P6, POLH, MED6,
GEMIN2, LIN54, MED1, CASP3, NAA15, TCEANC2, DR1, ESCO1, MED13, OXSR1, LSM12, WDR89, INTS13, RRM1, SERBP1, ZNF805, WDHD1, MMS22L, HAUS6, ZNF383, RUMY2, CHAF1A, RAD23B, MAPK6, PRPF18,
ATF1, RUMY1, WDR36, CKAP2, XRN1, OIP5, MRE11, TBC1D23, INTS2, KIF20B, MSH3, PYROXD1, MTFR2, RAD51AP1, ARL6IP6, BUB3, CCDC77, SMNDC1, TBK1, RBM27, CHEK1, SEC24A, CCNF, RAD18, GTF3C3,
SLC60A2, SGO1, PARG, VTA1, ZNF724, DEPDC1B, NEIL3, ZW10, IPMK, PPAT, KRR1, STIL, ZBED4, MIS18BP1, EFL1, HSPA14, CPSF2, NCAPG2, EZH2, CCDC18, TMX1, C4orf46, ZCCHC4, FASTKD3, ZNF619,
ZGRF1, RUMY4, YARS2, KICS2, ZSCAN18, ZBTB35, ZNF367, CTDSPL2, CENPK, DNA2, WDR76, FIP1L1, SLC30A6, SLX4IP, ZNF264, SMC2, FIGNL1, SMCR8, CENPA, SAAL1, FSAF1, TAF2, VHL, G3BP1, BOLA2,
FBXO5, FIRRM, CSNK2A1, EXOSC9, RFC3, NIPA2, ARHGAP11A, MCPH1, ZBTB33, USP37, TTF2, BRCA2, RIC1, PUS10, USP8, ORC1, CNOT7, BLOC1S5, TMEM68, ZNF485, NOP14, CDKAL1, XRCC2, ECT2, RNGTT,
KIF11, TIPRL, FBXO22, TAF4B, MYNN, GTF2E1, CENPH, WDR43, VTI1A, CDC23, ZNF770, SCAF11, CHAC2, DDX6, HASPIN, ESCO2, CDCA7, POLE2, MAD2L1, LNPEP, ALG11, MCM8, TRMT10A, GATC, MTDH,
LEO1, KIF14, VRK2, CHAMP1, SHOC2, ANKRD28, CSTF1, WFS1, GSTCD, EXO1, MTERF1, AFG2B, CDK1, RSPRY1, INCENP, NCAPG, EEA1, TAF5, SKA1, TIPIN, C3orf38, DSCC1, GNL3L, LACTB, PRR11,
ZCCHC7, HJURP, UBE4A, MCM6, NUFIP1, YME1L1, NCAPD2, GPN1, ASPM, NHEJ1, ANKRD33B, METTL15, CEP128, CEBPZ, RNASEH2A, MGME1, CCDC134, MCM2, GINS4, POLQ, RPAP3, UCK2, PIGF, GPHRB, CENPM,
FEN1, UBE2C, AURKB, CBX3, DDIAS, SLC16A1-AS1, DNAAF2, KIFC1, SPRTN, HMMR, RAB3GAP2, PI4K2B, SMG1P5, MND1, STYX, BRIP1, RFC5, SLC7A6OS, PAICS, SNW1, RPIA, CIP2A, CENPE, UBXN7, NCOA3,
RINT1, TYMS, MKI67, SLC9A7, PCLAF, TPX2, DDX46, ZNF543, CDT1, ZNF526, DARS2, EME1, GTF2H3, MCM10, ZNF430, PRPF4, HELLS, PRC1, CCNA2, UTP15, MARS2, ZNF749, RFC4, NEDD1, MELK
